microRNA set: mmu04666 Fc gamma R mediated phagocytosis
Species: Mus musculus
Database: miEAA, miRWalk Pathways mature

microRNAs (39):
- mmu-miR-34b-5p
- mmu-miR-223-3p
- mmu-miR-149-5p
- mmu-miR-29a-3p
- mmu-miR-155-5p
- mmu-miR-134-5p
- mmu-miR-190a-5p
- mmu-miR-297a-5p
- mmu-miR-541-5p
- mmu-miR-425-5p
- mmu-miR-758-3p
- mmu-miR-181a-5p
- mmu-miR-1a-3p
- mmu-let-7b-5p
- mmu-miR-301b-3p
- mmu-miR-143-3p
- mmu-miR-22-3p
- mmu-miR-26a-5p
- mmu-miR-9-5p
- mmu-miR-17-5p
- mmu-miR-126a-3p
- mmu-miR-709
- mmu-miR-127-3p
- mmu-miR-7b-5p
- mmu-miR-362-5p
- mmu-miR-324-3p
- mmu-miR-101a-3p
- mmu-miR-883a-5p
- mmu-miR-19b-3p
- mmu-miR-340-5p
- mmu-miR-15a-5p
- mmu-miR-124-3p
- mmu-miR-29b-3p
- mmu-mir-29a
- mmu-miR-451a
- mmu-miR-30e-5p
- mmu-miR-136-5p
- mmu-miR-145a-5p
- mmu-miR-133a-3p
